Organism: Mus musculus
Source: miEAA, miRPathDB GO Biological process mature

microRNAs (3):
- mmu-miR-1a-3p
- mmu-miR-206-3p
- mmu-miR-222-3p

microRNA set: maturation of LSU-rRNA
